MRPL34
Homo sapiens, miEAA, miRTarBase mature

microRNAs (33):
- hsa-miR-1207-5p
- hsa-miR-1270
- hsa-miR-135b-3p
- hsa-miR-181a-5p
- hsa-miR-181b-5p
- hsa-miR-181c-5p
- hsa-miR-181d-5p
- hsa-miR-185-5p
- hsa-miR-211-3p
- hsa-miR-2392
- hsa-miR-3675-5p
- hsa-miR-423-5p
- hsa-miR-4262
- hsa-miR-4306
- hsa-miR-432-5p
- hsa-miR-4531
- hsa-miR-4644
- hsa-miR-4645-5p
- hsa-miR-4673
- hsa-miR-4699-3p
- hsa-miR-4742-5p
- hsa-miR-4755-3p
- hsa-miR-4763-3p
- hsa-miR-4766-5p
- hsa-miR-486-3p
- hsa-miR-5192
- hsa-miR-5692a
- hsa-miR-620
- hsa-miR-6721-5p
- hsa-miR-6743-5p
- hsa-miR-6809-5p
- hsa-miR-6870-3p
- hsa-miR-92b-5p
